Organism: Saccharomyces cerevisiae S288C
Source: Alliance of Genome Resources disease annotations
Further genes annotated only to more specific terms: 609
Evidence codes: IEA electronic annotation

Associated genes (12):
- MSH3 (mismatch repair protein MSH3): implicated via orthology, IEA based on MSH3 (Hsa)
- SMF1 (divalent metal ion transporter SMF1): implicated via orthology, IEA based on SLC11A1 (Hsa)
- SMF2 (divalent metal ion transporter SMF2): implicated via orthology, IEA based on SLC11A1 (Hsa)
- HOS1 (histone deacetylase): marker via orthology, IEA based on HDAC8 (Hsa)
- IRE1 (bifunctional endoribonuclease/protein kinase IRE1): implicated via orthology, IEA based on Ern1 (Rno)
- PLB1 (lysophospholipase): implicated via orthology, IEA based on PLA2G4A (Hsa)
- SMF3 (putative divalent metal ion transporter SMF3): implicated via orthology, IEA based on SLC11A1 (Hsa)
- SPO1 (putative carboxylic ester hydrolase): implicated via orthology, IEA based on PLA2G4A (Hsa)
- MSH6 (mismatch repair ATPase MSH6): implicated via orthology, IEA based on MSH6 (Hsa)
- PLB3 (lysophospholipase): implicated via orthology, IEA based on PLA2G4A (Hsa)
- RAD10 (DNA repair protein RAD10): marker via orthology, IEA based on ERCC1 (Hsa)
- YPR003C (uncharacterized protein): implicated via orthology, IEA based on SLC26A9 (Hsa)

Disease: gastrointestinal system disease
A disease of anatomical entity that is located in the gastrointestinal tract.
Identifier: DOID:77
Synonyms: alimentary system disease; Cholera Infantum; digestive system disease; digestive system diseases; digestive system disorder; Functional Gastrointestinal Disorder
Parent terms: is a disease of anatomical entity
Child terms with annotated genes: autoimmune disease of gastrointestinal tract (30); diarrhea (11); gastroenteritis (46); pancreas disease (169); hepatobiliary disease (362); mouth disease (97); intestinal disease (262); esophageal disease (51); stomach disease (94); Gastrointestinal Motility Disorders (4); Digestive System Abnormalities (19); Digestive System Neoplasms (353); Peritoneal Diseases (2); Gastrointestinal Neoplasms (326); Digestive System Fistula (1)
